Organism: Bos taurus
Source: Gene Ontology annotations
Aspect: molecular function
Evidence codes: IBA biological aspect of ancestor; IEA electronic annotation; ISS sequence or structural similarity

Genes annotated directly (4):
- CDKN2B (cyclin dependent kinase inhibitor 2B): enables, IBA; ISS
- CDKN2D (cyclin dependent kinase inhibitor 2D): enables, IBA; IEA
- HEXIM1 (HEXIM P-TEFb complex subunit 1): enables, IEA; IBA
- HEXIM2 (HEXIM P-TEFb complex subunit 2): enables, IEA; IBA

Genes annotated directly: enables, IEA (7):
CDKN1A, KAT2B, CDKN2A, CDKN1B, CDKN2C, CDKN1C, CASP3

GO term: cyclin-dependent protein serine/threonine kinase inhibitor activity
Binds to and stops, prevents or reduces the activity of a cyclin-dependent protein serine/threonine kinase.
Identifier: GO:0004861
Synonyms: cyclin dependent protein kinase inhibitor activity
Parent terms: is a cyclin-dependent protein serine/threonine kinase regulator activity; is a protein serine/threonine kinase inhibitor activity
